# cellular response to hormone stimulus

Organism: Xenopus tropicalis
Source: Gene Ontology annotations
Aspect: biological process
Evidence codes: IBA biological aspect of ancestor; IEA electronic annotation

Any process that results in a change in state or activity of a cell (in terms of movement, secretion, enzyme production, gene expression, etc.) as a result of a hormone stimulus.

Genes annotated directly: acts upstream of or within, IEA (5):
crhr1.2, pparg, ghsr, mlnr, LOC108648264

Genes annotated directly: involved in, IBA (19):
avpr1a, avpr1b, avpr2, avpr2c, gnrhr, gnrhr2/nmi, gpr19, gpr22, gpr22l, LOC101733830, ncoa1, ncoa3, npffr2, oxtr, prtg, qrfpr, qrfprl2, ramp1, ramp2

Further genes annotated to more specific terms (117):
- abhd2 (abhydrolase domain containing 2)
- adipor1 (adiponectin receptor 1)
- adipor2 (adiponectin receptor 2)
- agrp (agouti related neuropeptide)
- agt (angiotensinogen)
- agtrap (angiotensin 2 receptor associated protein)
- anxa1 (annexin A1 gene 1)
- anxa1.2 (annexin A1 gene 2)
- anxa1.3 (annexin A1 gene 3)
- appl1 (adaptor protein, phosphotyrosine interacting with PH domain and leucine zipper 1)
- ar (androgen receptor)
- bcar3 (BCAR3, NSP family adaptor protein)
- bglap (bone gamma-carboxyglutamate protein)
- c2cd5 (C2 calcium-dependent domain containing 5)
- cav2 (caveolin 2)
- cdyl2 (chromodomain Y like 2)
- crhbp (corticotropin releasing hormone binding protein)
- cyp11a1 (cytochrome P450 family 11 subfamily A member 1)
- cyp24a1 (cytochrome P450 family 24 subfamily A member 1)
- cyp27a1 (cytochrome P450 family 27 subfamily A member 1 gene 1)
- cyp27a1.3 (cytochrome P450 family 27 subfamily A member 1 gene 3)
- cyp27c1 (cytochrome P450 family 27 subfamily C member 1)
- dennd4c (DENN domain containing 4C)
- esr1 (estrogen receptor 1)
- esr2 (estrogen receptor 2)
- foxc2 (forkhead box C2)
- foxo1 (forkhead box O1)
- fshr (follicle stimulating hormone receptor)
- gh2 (growth hormone 2)
- gper1 (G protein-coupled estrogen receptor 1)
- grb10 (growth factor receptor bound protein 10)
- grb14 (growth factor receptor bound protein 14)
- grb2 (growth factor receptor bound protein 2)
- gsk3a (glycogen synthase kinase 3 alpha)
- gsk3b (glycogen synthase kinase 3 beta)
- igf1r (insulin like growth factor 1 receptor)
- il17d (interleukin 17D)
- insig1 (insulin induced gene 1)
- insig2 (insulin induced gene 2)
- insr (insulin receptor)
- insrr (insulin receptor related receptor)
- irs1 (insulin receptor substrate 1)
- irs2 (insulin receptor substrate 2)
- irs4 (insulin receptor substrate 4)
- jak1 (Janus kinase 1 (a protein tyrosine kinase))
- jak2 (Janus kinase 2 (a protein tyrosine kinase))
- jak3 (Janus kinase 3 (a protein tyrosine kinase, leukocyte))
- lep (leptin)
- lhcgr (luteinizing hormone/choriogonadotropin receptor)
- LOC100494508 (relaxin receptor 2)
- LOC100494633
- LOC100496967 (1,25-dihydroxyvitamin D(3) 24-hydroxylase, mitochondrial)
- LOC100498032 (somatostatin receptor type 2)
- LOC100498409
- LOC101731070
- LOC116407844
- lpin1 (lipin 1)
- lpin2 (lipin 2)
- lpin3 (lipin 3)
- med1 (mediator complex subunit 1)
- med1l (mediator complex subunit 1 like)
- mtcl2 (microtubule crosslinking factor 2)
- nr1d1 (nuclear receptor subfamily 1 group D member 1)
- nr1d2 (nuclear receptor subfamily 1 group D member 2)
- nr3c1 (nuclear receptor subfamily 3 group C member 1)
- nr3c2 (nuclear receptor subfamily 3 group C member 2)
- nr4a1 (nuclear receptor subfamily 4 group A member 1)
- nr4a3 (nuclear receptor subfamily 4 group A member 3)
- nr5a1 (nuclear receptor subfamily 5 group A member 1)
- nr5a2 (nuclear receptor subfamily 5 group A member 2)
- ostn (osteocrin)
- pck1 (phosphoenolpyruvate carboxykinase 1)
- pck2 (phosphoenolpyruvate carboxykinase 2 (mitochondrial))
- pdk4 (pyruvate dehydrogenase kinase 4)
- pdpk1 (3-phosphoinositide dependent protein kinase 1)
- pgr (progesterone receptor)
- pik3r1 (phosphoinositide-3-kinase regulatory subunit 1)
- pik3r2 (phosphoinositide-3-kinase regulatory subunit 2)
- pik3r3 (phosphoinositide-3-kinase regulatory subunit 3)
- pklr (pyruvate kinase L/R)
- pkm (pyruvate kinase M1/2)
- ppara (peroxisome proliferator activated receptor alpha)
- ppard (peroxisome proliferator activated receptor delta)
- ptger2 (prostaglandin E receptor 2)
- ptger4 (prostaglandin E receptor 4)
- rara (retinoic acid receptor alpha)
- rarb (retinoic acid receptor beta)
- rarg (retinoic acid receptor gamma)
- rps6kb1 (ribosomal protein S6 kinase B1)
- rwdd1 (RWD domain containing 1)
- rxfp1 (relaxin family peptide receptor 1)
- rxfp2 (relaxin family peptide receptor 2)
- rxra (retinoid X receptor alpha)
- rxrb (retinoid X receptor beta)
- rxrg (retinoid X receptor gamma)
- slc39a14 (solute carrier family 39 (zinc transporter), member 14)
- socs7 (suppressor of cytokine signaling 7)
- src (SRC proto-oncogene, non-receptor tyrosine kinase)
- sstr2 (somatostatin receptor 2)
- sstr4 (somatostatin receptor 4)
- sstr5 (somatostatin receptor 5)
- stat3 (signal transducer and activator of transcription 3 gene 1)
- stat3.2 (signal transducer and activator of transcription 3, gene 2)
- stat5b (signal transducer and activator of transcription 5B)
- stat6 (signal transducer and activator of transcription 6)
- stxbp4 (syntaxin binding protein 4)
- syap1 (synapse associated protein 1)
- tbc1d4 (TBC1 domain family member 4)
- thra (thyroid hormone receptor alpha)
- thrb (thyroid hormone receptor, beta)
- trarg1 (trafficking regulator of GLUT4 (SLC2A4) 1)
- trh (thyrotropin-releasing hormone)
- trip4 (thyroid hormone receptor interactor 4)
- tshr (thyroid stimulating hormone receptor)
- tyk2 (tyrosine kinase 2)
- ube3a (ubiquitin protein ligase E3A (human papilloma virus E6-associated protein, Angelman syndrome))
- zfp36l2 (ZFP36 ring finger protein-like 2)

Identifier: GO:0032870
Parent terms: is a response to hormone; is a cellular response to chemical stimulus; is a cellular response to endogenous stimulus
Child terms with annotated genes: hormone-mediated signaling pathway (41); cellular response to leptin stimulus (3); cellular response to peptide hormone stimulus (67); cellular response to prostaglandin stimulus (2); cellular response to steroid hormone stimulus (22); cellular response to estrogen stimulus (2); cellular response to thyroid hormone stimulus (2)
